# el2

Organism: Homo sapiens
Source: Enrichr library Jensen TISSUES
Set type: genes or proteins expressed in a tissue or cell type
Resource: http://tissues.jensenlab.org/

Genes (11):
OPRL1, RHO, TNFSF15, TNFSF10, LHFPL5, P2RY1, PTGDR, SAP30BP, AAR2, SPTB, CHRM5
